GO term: galactose 3-O-sulfotransferase activity
Species: Xenopus laevis
Database: Gene Ontology annotations
Description: Catalysis of the reaction: N-acetyllactosamine + 3'-phosphoadenosine 5'-phosphosulfate = 3-sulfo-N-acetyllactosamine + adenosine 3',5'-bisphosphate. N-acetyllactosamine residues are found in a number of different carbohydrate types. N-acetyllactosamine can also be written as Gal-beta-(1,4)-GlcNAc.
Identifier: GO:0050694
Synonyms: Gal-3-O-sulfotransferase activity; galactose 3-O-sulphotransferase activity
Parent terms: is a sulfotransferase activity
Child terms with annotated genes: galactosylceramide sulfotransferase activity (7)
Aspect: molecular function
Evidence codes: IEA electronic annotation

Genes annotated directly: enables, IEA (7):
- gal3st1.L (galactose-3-O-sulfotransferase 1 L homeolog)
- gal3st1.S (galactose-3-O-sulfotransferase 1 S homeolog)
- gal3st4.2.L (galactose-3-O-sulfotransferase 4, gene 2 L homeolog)
- gal3st4.3.L (galactose-3-O-sulfotransferase 4, gene 3 L homeolog)
- gal3st4.3.S (galactose-3-O-sulfotransferase 4, gene 3 S homeolog)
- gal3st4.5.L (galactose-3-O-sulfotransferase 4, gene 5 L homeolog)
- gal3st4.5.S (galactose-3-O-sulfotransferase 4, gene 5 S homeolog)
